Organism: Homo sapiens
Source: Gene Ontology annotations
Aspect: biological process
Further genes annotated only to more specific terms: 516
Evidence codes: IBA biological aspect of ancestor; IDA direct assay; IEA electronic annotation; ISS sequence or structural similarity; TAS traceable author statement

Genes annotated directly (8):
- OBP2A (odorant binding protein 2A): involved in, TAS PMID:10607840
- TAAR3P (trace amine associated receptor 3, pseudogene): involved in, ISS
- OR3A2 (olfactory receptor family 3 subfamily A member 2): involved in, TAS PMID:8921386
- OR10J1 (olfactory receptor family 10 subfamily J member 1): involved in, TAS PMID:1370859
- C5AR1 (complement C5a receptor 1): involved in, TAS PMID:9590258
- OR1E2 (olfactory receptor family 1 subfamily E member 2): involved in, TAS PMID:8004088
- UGT2A1 (UDP glucuronosyltransferase family 2 member A1 complex locus): involved in, IDA PMID:10359671
- OR1D4 (olfactory receptor family 1 subfamily D member 4): involved in, TAS PMID:8004088

Genes annotated directly: involved in, IEA (6):
VN1R3, VN1R17P, TAAR5, VN1R2, VN1R1, VN1R4

Genes annotated directly: involved in, IBA (5):
CNGA1, CNGA2, CNGA4, GNAL, GNAS

GO term: sensory perception of chemical stimulus
The series of events required for an organism to receive a sensory chemical stimulus, convert it to a molecular signal, and recognize and characterize the signal. This is a neurological process.
Identifier: GO:0007606
Synonyms: chemosensory perception
Parent terms: is a sensory perception
Child terms with annotated genes: sensory perception of smell (457); detection of chemical stimulus involved in sensory perception (486); sensory perception of taste (64)
